Organism: Homo sapiens
Source: DisGeNET, curated associations
Class: Pathologic Function

Associated genes (4):
- IGF2 (insulin like growth factor 2): score 0.30; CTD; 1 papers
- PRSS8 (serine protease 8): score 0.30; CTD; 1 papers
- TNF (tumor necrosis factor): score 0.30; CTD; 1 papers
- SPINT2 (serine peptidase inhibitor, Kunitz type 2): score 0.30; CTD; 1 papers

Disease: Placenta Disorders
UMLS: C0032045
